# determination of adult lifespan

Organism: Homo sapiens
Source: Gene Ontology annotations
Aspect: biological process
Evidence codes: IBA biological aspect of ancestor; IEA electronic annotation; IMP mutant phenotype; ISS sequence or structural similarity

The pathways that regulate the duration of the adult phase of the life-cycle of an animal.

Genes annotated directly (6):
- BBC3 (BCL2 binding component 3): involved in, ISS; IEA
- COQ7 (coenzyme Q7, hydroxylase): involved in, IBA
- LRRK2 (leucine rich repeat kinase 2): involved in, IMP PMID:19692353
- MSH6 (mutS homolog 6): involved in, ISS
- SIRT6 (sirtuin 6): involved in, IMP PMID:25541994; IEA
- TP53 (tumor protein p53): involved in, ISS; IEA

Identifier: GO:0008340
Parent terms: is a multicellular organismal process
